# ZNF461 (zinc finger protein 461)

Organism: Homo sapiens
Source: ChEA3 tissue library, hematopoietic
Content: genes co-expressed with the factor in samples of this tissue

Co-expressed genes (300):
BORCS8P1, POU3F4, MRPL48P1, C21orf91, HAMP, ZNF418, SMARCE1P6, RP11-460N20.4, CA5A, MOGAT3, MAS1, CHST6, FBXL8, GGT6, RP11-2I17.1, SLC28A2, SLC29A4, TMEM130, TSPAN10, HMGB1P39, LGI1, TACC2, PCDHB1, AC073065.3, PLEKHG4B,
SAMD5, ACOXL, GLB1L3, ADAM29, TCF23, DENND2A, PRR27, LRRC36, MYH7B, PGBD5, ARSG, RP11-568K15.1, PRSS27, PLA2G4C, PDE4C, CCDC198, YWHAQP5, CCDC40, LETM2, TFAP4, SCIN, PLPP2, ZNF382, FBXO27, FUT2,
NOTCH4, SLC44A3-AS1, CLCN2, NPFFR1, KLC3, STMND1, AL049794.1, KCTD19, FITM2, ITIH5, AL365202.1, ARHGEF4, RFTN2, CCDC142, SYP, ASB18, KIFBP, PROM2, ANKRD29, GALR1, GTF2IRD2, SHH, OPA3, CA6, ZNF674,
PRELP, FRMPD1, EML1, DRAXIN, CTRC, VSTM4, USHBP1, CD209, ZNF383, GALNT16, ATP6V0D2, KLHL35, ZBTB8A, RP11-286N22.8, SLC24A2, GCNA, RNF207, SSTR2, RP1-34L19.1, PRKN, IQCC, RP11-809N15.3, KSR2, ZNF283, ADAMTS4,
STAMBP, ZNF107, HAP1, C4BPA, P2RX5-TAX1BP3, LGSN, CDKL5, CHRNB4, DACT3, RP5-961K14.2, RPS6KA5, KIR3DX1, AKAP6, TMEM231, CTC-543D15.1, PDLIM3, CH17-223I5.7, RP11-507A3.1, AC087499.8, RP11-627K11.5, FXYD6P3, AC005042.1, AC006499.9, AC007322.5, AC008622.1,
AC008641.1, AC011380.1, AC012363.1, AC016734.1, AC018902.1, AC022210.1, AC026449.1, AC055866.1, AC069499.1, AC073130.2, AC091304.1, AC098784.1, AC104581.1, AC105009.1, AC126407.1, AL049872.1, AL138751.1, AL158839.1, AL356135.1, AP001888.1, CR759815.1, CR847794.1, CT476828.15, CT476828.7, CT476828.8,
CTD-2031P19.4, GU182354.5, GU182358.3, HCG19P, IGHD1-1, IGHD1-14, IGHD1-20, IGHD1-26, IGHD1-7, IGHD1OR15-1A, IGHD1OR15-1B, IGHD2-21, IGHD4-11, IGHD4-17, IGHD4-23, IGHD4-4, IGHD4OR15-4A, IGHD4OR15-4B, IGHD5-12, IGHD5-18, IGHD5-24, IGHD5-5, IGHD5OR15-5A, IGHD5OR15-5B, IGHD6-13,
IGHD6-19, IGHD6-25, IGHD6-6, IGHD7-27, IGHV1OR16-2, IGHVIII-22-2, KRT18P53, NMTRS-TGA3-1, RP1-66C13.2, RP11-145M9.2, RP11-157B13.10, RP11-23E10.5, RP11-324E6.8, RP11-395E19.5, RP11-432M8.4, RP11-435I10.6, RP11-467N20.8, RP11-552E4.4, RP6-166C19.17, RP6-166C19.18, RP6-166C19.20, RP6-166C19.23, RPL41P5, TRBD1, TRDD1,
TRDD2, TRDD3, TSPY16P, USP9YP22, USP9YP24, WI2-1043J20.1, GS1-388B5.8, IGHVII-62-1, RP11-529J17.5, AC087651.1, RP11-17E15.1, RP11-564H18.1, TSPY21P, RP11-483E23.12, RP11-536P16.11, CH17-184J24.5, RP11-619A10.1, TSPY18P, TSPY19P, CCDC62, RP1-202I21.3, RP1-37N7.7, AC063956.1, AC063956.2, CYP3A137P,
CTD-2057D4.2, CT47A6, RP13-177J6.1, RP13-177J6.2, TRAPPC2P9, ZNF713, RP11-485B17.12, RP11-105L10.1, CTD-2579N5.4, ELOCP13, RP5-1193P9.2, AP000351.4, RP11-42I10.3, PODNL1, AC010154.2, PRAMEF28P, KRTAP9-11P, RP11-790L1.3, AC006335.10, GU182354.3, DUX4L12, KRTAP5-14P, RP4-608O15.3, LDHAL6A, RP11-1236K1.11,
RP11-492L8.1, AL135842.1, RP11-160K17.1, ZBTB8B, CTB-147N14.7, RP11-568A7.1, RP6-166C19.12, RP6-166C19.13, RP6-166C19.15, RP6-166C19.16, RP6-166C19.19, RP6-166C19.21, RP5-901A4.5, RP5-1014O16.9, KSR1P1, RP11-373F14.2, ELOCP5, Z97634.3, REXO1L4P, RP11-75A5.1, RP11-932O9.3, RP1-209B9.2, GU182353.5, RPS27AP14, AC004386.3,
RP1-232L24.5, RP11-153F5.2, RP11-726G23.8, SLC25A1P2, GU182355.5, TAT, RP11-1437A8.7, RP11-23E10.7, PLA2G12AP2, AC137527.2, RP11-657G5.2, RP11-167H9.1, HERC2P8, RP1-138A5.2, RP11-144A16.4, CXorf38, ELOCP4, AC009947.2, RP11-475F14.1, CTD-2194M22.1, USP9YP8, SLC1A2, RP11-700E23.3, CFAP74, GU182352.6
